Organism: Homo sapiens
Source: Rat Genome Database disease ontology annotations
Evidence codes: IAGP association of genotype and phenotype

Genes annotated directly (4):
- EZH1 (enhancer of zeste 1 polycomb repressive complex 2 subunit): IAGP from ClinVar PMID:25741868
- STXBP1 (syntaxin binding protein 1): IAGP from ClinVar PMID:18414213
- PSMC5 (proteasome 26S subunit, ATPase 5): IAGP from ClinVar PMID:25741868
- VPS13B (vacuolar protein sorting 13 homolog B): IAGP from ClinVar PMID:15141358

Disease: cow milk allergy
A milk allergy triggered by Bos taurus milk.
Identifier: DOID:0060521
Synonyms: Bos taurus milk allergy
Parent terms: is a milk allergy
